Organism: Caenorhabditis elegans
Source: WormBase anatomy annotations

Genes expressed here (11):
- mab-7 (Protein male abnormal 7): WBPaper00031131
- srd-1 (Serpentine receptor class delta-1): WBPaper00002314
- unc-130 (Forkhead box protein unc-130): WBPaper00004380
- sin-3 (Paired amphipathic helix protein sin-3): WBPaper00029394
- eff-1 (Protein kinase domain-containing protein): uncertain, WBPaper00005122
- ceh-13 (Homeobox protein ceh-13): WBPaper00005911
- hsp-43 (SHSP domain-containing protein): uncertain, WBPaper00004387
- ram-5 (ZP domain-containing protein): WBPaper00004197
- smp-2 (Sema domain-containing protein): uncertain, WBPaper00005258
- rcan-1 (Calcipressin-like protein): uncertain, WBPaper00005829
- chn-1 (E3 ubiquitin-protein ligase CHIP): uncertain, WBPaper00006537

Genes expressed here: uncertain, WBPaper00013489 (13):
AH6.3 aptf-4 ceh-48 ces-2 cwp-1 cwp-2 cwp-3 cwp-4 egl-46 hlh-10 srw-140 tbb-4 twk-9

Structure: R9stR
Male sensory rays, structural cell
Identifier: WBbt:0003962
Parent terms: is a post-embryonic cell; is a ray structural cell; part of ray 9 right
